GO term: reactive oxygen species biosynthetic process
Species: Macaca mulatta
Database: Gene Ontology annotations
Description: The chemical reactions and pathways resulting in the formation of reactive oxygen species, any molecules or ions formed by the incomplete one-electron reduction of oxygen.
Identifier: GO:1903409
Synonyms: reactive oxygen species anabolism; reactive oxygen species biosynthesis; reactive oxygen species formation; reactive oxygen species synthesis
Parent terms: is a biosynthetic process; is a reactive oxygen species metabolic process
Child terms with annotated genes: hydrogen peroxide biosynthetic process (8)
Aspect: biological process
Evidence codes: IEA electronic annotation

Genes annotated directly (2):
- INAVA (innate immunity activator): involved in, IEA
- TP53I3 (tumor protein p53 inducible protein 3): involved in, IEA

Further genes annotated to more specific terms (8):
DUOXA1 SOD1 DUOX1 HAO2 ACOX1 HAO1 DUOX2 DUOXA2
